Organism: Rattus norvegicus
Source: miEAA, GO Annotations indirect mature

microRNAs (7):
rno-miR-141-3p, rno-miR-1-3p, rno-let-7a-5p, rno-miR-133a-5p, rno-miR-181d-3p, rno-miR-378a-5p, rno-miR-378a-3p

microRNA set: substantia nigra development (GO:0021762)
